# GOBP_LIPOPROTEIN_CATABOLIC_PROCESS

Organism: Homo sapiens
Source: MSigDB 2026.2.Hs, GO biological process

lipoprotein catabolic process

Members (9):
ABHD10, ABHD17A, ABHD17B, ABHD17C, APOC2, CTSD, LYPLA1, NOTUM, PPT1

Exact source: GO:0042159
